Organism: Homo sapiens
Source: Enrichr library Jensen COMPARTMENTS
Set type: proteins located in a subcellular compartment
Resource: http://compartments.jensenlab.org/

Genes (116):
ADAMTS13, AP5B1, APBB1IP, B4DTY9, B4GALT5, CBL, CD34, CD36, CD40, CD40LG, CD47, CD63, CD9, CIB1, CIB2, CIB3, CIB4, CLEC1B, CLNS1A, CSK, CTSG, CTTN, DAB2, DNM2, DOK2,
DOK3, ESAM, F2R, F3, F5, FBLN1, FBLN2, FCGR2A, FCHSD2, FGR, FYN, GP1BA, GP1BB, GP6, GP9, GRB2, GYPA, HOXD3, ICAM4, IL11, IL2RG, ILK, INPP5D, INSC, ITGA2,
ITGA2B, ITGAV, ITGB1BP1, ITGB3, ITGB3BP, KNSTRN, KRTAP1-1, LAT, LCP2, LRPAP1, LTA4H, LY6G6F, LYN, MAPK1, MARK3, MPIG6B, MYH9, MYOM1, P2RY1, P2RY12, PARVB, PDIA6, PIP4K2A, PLA2G1B, PLAT,
PLCB1, PLCG2, PLEK, POU2F3, PPBP, PPP3R1, PRKCA, PRKCSH, PTAFR, PTBP2, PTK2, PTPN1, PTPN6, PTPRJ, RALGDS, RAP1A, RAP1B, RAP1GAP, RHOA, SELP, SELPLG, SEZ6L2, SH2B3, SHC1, SKAP2,
SRC, SYK, TECR, THBS1, THPO, TLN1, TSPAN32, TUBB4A, VASP, VAV1, VAV3, VCL, VTN, VWF, WAS, WDTC1

Gene set: Integrin alphaIIb-beta3 complex
